carboxylic acid transmembrane transporter activity
Caenorhabditis elegans, Gene Ontology annotations

Enables the transfer of carboxylic acids from one side of a membrane to the other. Carboxylic acids are organic acids containing one or more carboxyl (COOH) groups or anions (COO-).

Identifier: GO:0046943
Parent terms: is a transmembrane transporter activity
Child terms with annotated genes: sulfur amino acid transmembrane transporter activity (2); dicarboxylic acid transmembrane transporter activity (28); UDP-glucuronate transmembrane transporter activity (1); monocarboxylic acid transmembrane transporter activity (19); tricarboxylic acid transmembrane transporter activity (6); L-amino acid transmembrane transporter activity (39); gamma-aminobutyric acid transmembrane transporter activity (7); glycine transmembrane transporter activity (2); secondary active monocarboxylate transmembrane transporter activity (7); branched-chain amino acid transmembrane transporter activity (2)
Aspect: molecular function
Evidence codes: IEA electronic annotation

Genes annotated directly (1):
- slc-25A21 (Mitochondrial 2-oxodicarboxylate carrier): enables, IEA

Further genes annotated to more specific terms (88):
aat-1 aat-2 aat-3 aat-4 aat-5 aat-6 aat-7 aat-8 aat-9 acs-20 acs-22 atgp-2 B0285.6 C09E8.1 ctns-1 eat-4 F13G3.7 F13H10.3 F23F1.6 F56F4.3 gem-1 glr-1 glt-1 glt-3 glt-4
glt-5 glt-6 glt-7 K02F3.2 K11H3.3 laat-1 lbp-8 mct-1 mct-2 mct-3 mct-4 mct-5 mct-6 mfsd-12 misc-1 mpc-1 mpc-2 nac-1 nac-2 nac-3 nmr-2 pmp-1 pmp-2 pmp-3 pmp-4
pmp-5 skat-1 slc-17.1 slc-25A10 slc-25A18.1 slc-25A18.2 slc-25A29 slc-36.1 slc-36.2 slc-36.3 slc-36.4 slc-36.5 slcf-1 snf-1 snf-11 snf-12 snf-2 snf-3 snf-5 snf-6 snf-7 snf-9 sqv-7 sulp-1 sulp-2
sulp-3 sulp-4 sulp-5 sulp-6 sulp-7 sulp-8 T10F2.2 unc-47 vglu-2 vglu-3 Y37B11A.3 Y43C5B.3 Y51F10.4
